presynaptic active zone cytoplasmic component (GO:0098831)
Rattus norvegicus, miEAA, GO Annotations indirect mature

microRNAs (1):
rno-miR-200a-3p
